methionyl-tRNA formyltransferase activity
Drosophila melanogaster, Gene Ontology annotations

Catalysis of the reaction: 10-formyltetrahydrofolate + L-methionyl-tRNA + H2O = tetrahydrofolate + N-formylmethionyl-tRNA.

Identifier: GO:0004479
Parent terms: is a hydroxymethyl-, formyl- and related transferase activity; is a catalytic activity, acting on a tRNA
Aspect: molecular function
Evidence codes: IBA biological aspect of ancestor; IEA electronic annotation; ISS sequence or structural similarity

Genes annotated directly (1):
- CG1750 (uncharacterized protein): enables, IEA; ISS; IBA
